Organism: Homo sapiens
Source: Enrichr library Rare Diseases AutoRIF Gene Lists
Set type: genes associated with a disease
Resource: https://amp.pharm.mssm.edu/geneshot/

Genes (93):
HIF1A, SCT, PDF, BAD, SCD, APLN, TTPA, MSN, LRP5, GAPDH, ENPP1, NUCLEOLIN, CRELD1, PTER, COIL, ADIPOQ, VIP, SRY, VEGFA, ANG, PSG3, AVP, TUBA1A, ABCC6, ICAM1,
MVP, POR, ADAMTS13, HP, MALL, ACR, AGA, MPI, SHBG, KEL, FGR, DBP, WASL, LIPA, KARS1, AAAS, TCTA, IGF2, FAH, KIT, COMT, GJA1, NDP, EPO, TES,
CD44, TSPAN12, ADAM12, FZD4, CD4, ACTA2, APOB, F9, KY, ACE, PSG2, PIP, RETN, MAL, NOD2, TUBB2B, LTA, PGF, EGF, ABO, KIN, MYC, AFP, CAST, BCR,
POLE, FLT1, DPT, FES, CAD, PTGS2, STAR, HRC, E2F6, CCR7, PTS, NTM, PAM, SACS, TUBB3, REN, ALB, MBP

Gene list: Twin twin transfusion syndrome
